Organism: Sus scrofa
Source: Gene Ontology annotations
Aspect: biological process
Evidence codes: IEA electronic annotation; ISS sequence or structural similarity

Genes annotated directly (3):
- MAML1 (mastermind like transcriptional coactivator 1): involved in, IEA
- MDM2 (MDM2 proto-oncogene): involved in, IEA
- MYOD1 (myogenic differentiation 1): involved in, IEA; ISS

Further genes annotated to more specific terms (28):
- MYOCD (myocardin)
- EFEMP2 (EGF containing fibulin extracellular matrix protein 2)
- CYP26B1 (cytochrome P450 family 26 subfamily B member 1)
- SHH (sonic hedgehog signaling molecule)
- MESP1 (mesoderm posterior bHLH transcription factor 1)
- NOTCH1 (notch receptor 1)
- MYF6 (myogenic factor 6)
- RBM24 (RNA binding motif protein 24)
- SMYD1 (SET and MYND domain containing 1)
- ACTN3 (actinin alpha 3)
- ATP11A (ATPase phospholipid transporting 11A)
- SHOX2 (SHOX homeobox 2)
- PROX1 (prospero homeobox 1)
- FRMD4B (FERM domain containing 4B)
- SOD2 (superoxide dismutase 2)
- PIEZO1 (piezo type mechanosensitive ion channel component 1)
- MYF5 (myogenic factor 5)
- NOTCH4 (notch receptor 4)
- EDN1 (endothelin 1)
- ENG (endoglin)
- TGFB1 (transforming growth factor beta 1)
- GPER1 (G protein-coupled estrogen receptor 1)
- MYOG (myogenin)
- ARRB2 (arrestin beta 2)
- BMP10 (bone morphogenetic protein 10)
- MMP14 (matrix metallopeptidase 14)
- CTH (cystathionine gamma-lyase)
- MEF2C (myocyte enhancer factor 2C)

GO term: positive regulation of muscle cell differentiation
Any process that activates or increases the frequency, rate or extent of muscle cell differentiation.
Identifier: GO:0051149
Synonyms: up regulation of muscle cell differentiation; up-regulation of muscle cell differentiation; upregulation of muscle cell differentiation
Parent terms: is a positive regulation of cell differentiation; is a regulation of muscle cell differentiation
Regulates: positively regulates muscle cell differentiation
Child terms with annotated genes: positive regulation of smooth muscle cell differentiation (9); positive regulation of striated muscle cell differentiation (22)
